Organism: Homo sapiens
Source: CellMarker 2.0
Tissue: Skin
Condition: normal

Marker genes (41):
- APCDD1 (APC down-regulated 1): experiment (PMID 32494013)
- APOD (apolipoprotein D): experiment (PMID 34707088, 35192691)
- APOE (apolipoprotein E): experiment (PMID 35192691)
- CCL19 (C-C motif chemokine ligand 19): experiment (PMID 32035984, 34707088)
- CCL2 (C-C motif chemokine ligand 2): experiment (PMID 32035984)
- CD36 (CD36 molecule (CD36 blood group)): experiment (PMID 30179601)
- CFB (complement factor B): reported as FB; experiment (PMID 33238152)
- CFD (complement factor D): experiment (PMID 35013299)
- COL18A1 (collagen type XVIII alpha 1 chain): experiment (PMID 32035984)
- COL1A1 (collagen type I alpha 1 chain): experiment (PMID 34936223)
- COL1A2 (collagen type I alpha 2 chain): experiment (PMID 33385399, 34911763)
- COL2A2: experiment (PMID 35192691)
- COL6A2 (collagen type VI alpha 2 chain): experiment (PMID 33053333)
- COL6A5 (collagen type VI alpha 5 chain): experiment (PMID 32035984, 34707088)
- CXCL12 (C-X-C motif chemokine ligand 12): experiment (PMID 35192691)
- CXCL14 (C-X-C motif chemokine ligand 14): experiment (PMID 32488016)
- DCN (decorin): experiment (PMID 32035984, 33053333, 33385399, 33413690, 34707088, 34912121, 35013299)
- DPP4 (dipeptidyl peptidase 4): reported as CD26; experiment (PMID 30179601)
- FAP (fibroblast activation protein alpha): experiment (PMID 30179601); review (PMID 30816343)
- FBLN1 (fibulin 1): experiment (PMID 33385399)
- FN1 (fibronectin 1): experiment (PMID 32763913, 33413690, 34911763)
- KRT14 (keratin 14): experiment (PMID 30179601)
- LUM (lumican): experiment (PMID 33385399, 33413690)
- LYVE1 (lymphatic vessel endothelial hyaluronan receptor 1): experiment (PMID 30179601)
- MEG3 (maternally expressed 3): experiment (PMID 34911763)
- MMP2 (matrix metallopeptidase 2): experiment (PMID 35192691)
- MXRA8 (matrix remodeling associated 8): experiment (PMID 33385399)
- PAX1 (paired box 1): experiment (PMID 32494013)
- PCOLCE (procollagen C-endopeptidase enhancer): experiment (PMID 33385399)
- PDGFRA (platelet derived growth factor receptor alpha): experiment (PMID 33238152, 33385399)
- PLA2G2A (phospholipase A2 group IIA): experiment (PMID 32488016)
- PLPP3 (phospholipid phosphatase 3): experiment (PMID 33385399)
- SDC2 (syndecan 2): experiment (PMID 33385399)
- SERPINH1 (serpin family H member 1): experiment (PMID 34380039)
- SFPR4: experiment (PMID 32488016)
- SMN1 (survival of motor neuron 1, telomeric): reported as SMA; experiment (PMID 33413690)
- THY1 (Thy-1 cell surface antigen): reported as CD90; experiment (PMID 30179601, 35278628)
- TNC (tenascin C): experiment (PMID 32035984)
- TRIL (TLR4 interactor with leucine rich repeats): experiment (PMID 32494013)
- VIM (vimentin): experiment (PMID 33385399); review (PMID 30734283)
- Vimentin: review (PMID 30816343)

Cell type: Fibroblast, Skin
Cell Ontology: CL:0000057
Papers: Single-cell transcriptome analysis of human skin identifies novel fibroblast subpopulation and enrichment of immune subsets in atopic dermatitis. The Journal of allergy and clinical immunology 2020 (PMID 32035984) | Lineage Identity and Location within the Dermis Determine the Function of Papillary and Reticular Fibroblasts in Human Skin. The Journal of investigative dermatology 2019 (PMID 30179601) | In search of definitions: Cancer‐associated fibroblasts and their markers. International journal of cancer 2019 (PMID 30734283) | Biological heterogeneity and versatility of cancer-associated fibroblasts in the tumor microenvironment. Oncogene 2019 (PMID 30816343) | Single-cell transcriptomics combined with interstitial fluid proteomics defines cell type-specific immune regulation in atopic dermatitis. The Journal of allergy and clinical immunology 2020 (PMID 32344053) | Cellular census of human fibrosis defines functionally distinct stromal cell types and states. Nature communications 2020 (PMID 32488016) | Hair-bearing human skin generated entirely from pluripotent stem cells. Nature 2020 (PMID 32494013) | Integrated Skin Transcriptomics and Serum Multiplex Assays Reveal Novel Mechanisms of Wound Healing in Diabetic Foot Ulcers. Diabetes 2020 (PMID 32763913)
